Metacercaria
Homo sapiens, Enrichr library Jensen TISSUES

Set type: genes or proteins expressed in a tissue or cell type
Resource: http://tissues.jensenlab.org/

Genes (13):
ABRA, AOX1, CCSAP, CTSB, CTSF, CTSL, LSR, MRS2, MT-CO1, PRRC2A, STK17A, TMPRSS11A, WDHD1
